Human rhinovirus A36 1B (VP2)
Homo sapiens, Enrichr library Virus-Host PPI P-HIPSTer 2020

Set type: human proteins that interact, or are predicted to interact, with a virus or viral protein
Resource: http://phipster.org/

Genes (27):
- YWHAG (tyrosine 3-monooxygenase/tryptophan 5-monooxygenase activation protein gamma)
- STAT1 (signal transducer and activator of transcription 1)
- CSNK2A1 (casein kinase 2 alpha 1)
- C4BPA (complement component 4 binding protein alpha)
- SFN (stratifin)
- CD46 (CD46 molecule)
- YWHAZ (tyrosine 3-monooxygenase/tryptophan 5-monooxygenase activation protein zeta)
- GRB2 (growth factor receptor bound protein 2)
- YWHAQ (tyrosine 3-monooxygenase/tryptophan 5-monooxygenase activation protein theta)
- NPM1 (nucleophosmin 1)
- VCAM1 (vascular cell adhesion molecule 1)
- YWHAE (tyrosine 3-monooxygenase/tryptophan 5-monooxygenase activation protein epsilon)
- SVEP1 (sushi, von Willebrand factor type A, EGF and pentraxin domain containing 1)
- GSK3B (glycogen synthase kinase 3 beta)
- TRIB3 (tribbles pseudokinase 3)
- YWHAH (tyrosine 3-monooxygenase/tryptophan 5-monooxygenase activation protein eta)
- CD55 (CD55 molecule (Cromer blood group))
- FN1 (fibronectin 1)
- BRCA1 (BRCA1 DNA repair associated)
- SELP (selectin P)
- YWHAB (tyrosine 3-monooxygenase/tryptophan 5-monooxygenase activation protein beta)
- APP (amyloid beta precursor protein)
- CSMD3 (CUB and Sushi multiple domains 3)
- STAT3 (signal transducer and activator of transcription 3)
- SRC (SRC proto-oncogene, non-receptor tyrosine kinase)
- BAG3 (BAG cochaperone 3)
- ITGA4 (integrin subunit alpha 4)
